Organism: Homo sapiens
Source: miEAA, GO Annotations indirect mature

microRNAs (29):
- hsa-miR-6770-5p
- hsa-miR-3916
- hsa-miR-3125
- hsa-miR-7515
- hsa-miR-4516
- hsa-miR-3154
- hsa-miR-1184
- hsa-miR-3150b-3p
- hsa-miR-4524b-3p
- hsa-miR-4434
- hsa-miR-16-5p
- hsa-miR-6731-5p
- hsa-miR-342-3p
- hsa-miR-922
- hsa-miR-4784
- hsa-miR-615-3p
- hsa-miR-320a-3p
- hsa-miR-103a-2-5p
- hsa-miR-6859-5p
- hsa-miR-103a-3p
- hsa-miR-8085
- hsa-miR-107
- hsa-miR-5703
- hsa-miR-6760-5p
- hsa-miR-6847-5p
- hsa-miR-4709-5p
- hsa-miR-197-3p
- hsa-miR-7-5p
- hsa-miR-6884-3p

microRNA set: mitochondrial isocitrate dehydrogenase complex (NAD+) (GO:0005962)
